Organism: Xenopus laevis
Source: Gene Ontology annotations
Aspect: molecular function
Evidence codes: IEA electronic annotation

Genes annotated directly: enables, IEA (6):
rprd2.S, pcif1.S, rprd1b.L, pcif1.L, rprd1b.S, rprd2.L

GO term: RNA polymerase II C-terminal domain binding
Binding to the C-terminal domain (CTD) of the largest subunit of RNA polymerase II. The CTD is comprised of repeats of a heptapeptide with the consensus sequence YSPTSPS. The number of repeats varies with the species and a minimum number of repeats is required for RNAP II function.
Identifier: GO:0099122
Synonyms: RNAP II C-terminal binding
Parent terms: is a RNA polymerase II complex binding
